Organism: Homo sapiens
Source: ChEA3 tissue library, all tissues
Content: genes co-expressed with the factor in samples of this tissue

Co-expressed genes (299):
RPL23P2, RP11-91P24.3, RP11-32B5.1, TMSB10P1, IPO8P1, RPS12P28, BCAP31P1, CTB-47B8.1, RP11-221H10.2, GAGE12B, AC020983.5, RP11-454H13.1, UCKL1, TNFRSF10A, RPL7AP7, RP11-260N14.1, RP4-595K12.1, RPS12P27, C8orf34, RP11-57C19.2, RPS10P27, HLA-DRB8, RP11-259F16.3, EEF1B2P4, RP11-534L20.4,
PGLS, SLC6A5, PRDM13, EEF1B2, CTC-329H14.1, RPS6P20, RP11-941H19.1, RP11-365F18.1, TVP23B, RPL31P49, MAB21L2, AMER1, CTB-88F18.3, RP11-259P15.1, COX7CP1, RPL37AP8, MOGAT3, RPL31P11, EEF1B2P2, LAMP5, ACER1, AC021016.7, RPL12P29, RP11-889L3.1, SAC3D1,
AC006445.6, HOXB6, PRR23C, MTG2, CTC-232H10.1, RP1-140K8.2, RPL9P7, PRKG1, RPS12, AL691477.1, AC007969.5, PRR19, RP11-401L13.4, RPL36AP13, RPSAP29, RPL3P9, EID3, MOCS3, HOXB5, RPL24P2, TRBV28, RP1-278E11.3, RP11-681N23.1, RP11-157F20.1, RPL5P28,
NEFM, RP11-129B9.1, TFAP4, SSX5, GDF6, RP11-364B6.2, CCDC13, CXorf38, RPL32P1, SWSAP1, RPL23AP65, RP11-477G18.1, RPSAP18, RPSAP47, RPL30P4, C1orf122, EEF1B2P1, PCOTH, APRT, RP11-328L11.1, HOXC10, RPL4P4, RPL9P25, RPL10P15, PIGFP1,
RP3-399J4.2, RPL24P7, CTBP1, FBXL18, GAPDHP72, RP11-627K11.1, NME2, DIS3L, TERB1, ANKRD13B, HOXB8, KDF1, MRM3, RP1-40G4P.1, TYW5, RPL36AP43, EIF1P7, AC000367.1, RPL19P21, AC098614.2, RPL38P3, RP11-466H18.1, TRIM5, PDILT, RP3-476K8.4,
ZBTB45P1, GPRC5A, CTD-2287O16.1, SLC25A5, RPL32, DUXAP8, HOXB4, BICD2, KANK2, USP17L22, MCTS1, LYPD5, RPL3P4, RP11-475C16.1, MRPS10, HOXA4, SLC9A4, RPS7P11, GTPBP8, LZIC, ITGB1P1, MRPL48, SLC32A1, TSEN54, MRPS24,
PDGFRL, MAGEB2, ZBTB45P2, CHCHD2, DUXAP7, BRI3BP, MIXL1, UGT1A8, STARD8, PSMA5, HOXB3, FAM91A3P, CTD-2248H3.1, RP3-499B10.3, CTD-2651B20.5, PSMD8, MZT2B, TMEM139, MALL, SLC33A1, RP1-292B18.1, LMO7DN, RPL24, RPS3AP42, CHRNB4,
RP11-169K16.8, DUXAP9, CCT5, MIMS1, CEP131, TMEM54, RP11-352E6.2, IL33R, ATP6AP1L, AC005480.1, NOL7, SYTL1, RPRML, RPL13AP3, CDKN2A, LPAR4, RPL6P25, SNF8, MRPL4, RP11-146N23.1, MELK, HOXA7, HOXB9, BMS1P3, ADRB3,
RPS12P5, CDH18, SAMD7, SPR, MAGEA3, RHPN2, TRIP13, SEC23A, CT45A3, PKMYT1, RP11-20O24.4, MRPL12, PPIC, DDX51, MYL12B, RPS10, GALE, RP11-1223D19.2, CISD3, CT45A2, NFU1, TFG, C5AR2, RP11-12A20.7, CT45A5,
LBX1, RPL34P34, PASD1, BAG2, RP11-286N22.8, FAM167A, CDX2, DHDDS, MRPS34, EIF3I, MAN1A2, AKAP12, ENPP7P4, EPS8, TMEM121, TDRD12, ANXA5, RPL38, LRRC75B, CCT6A, PHB1, NDUFS6, HNRNPA1P40, RP11-403I13.4, MGMT,
IDI2, TWF1, AC012671.2, XX-FW81066F1.2, CSAG1, ISL2, EIF5A2, EIF1P3, NABP2, PSMA7, NOC2L, NR2F6, RP11-20I20.1, CAV2, CEP55, HOXD8, RPL13P, RPS2P2, SELENOS, RP11-234N17.1, PA2G4, SPTLC1P1, FAM47E, TK1, HOXB2,
P3H4, MRPL36, POLA1, FKBP9, RP11-312A15.3, ITPRIPL2, TXNL4A, RHOC, ZNF705G, AC108938.5, GNG12, HOXD4, RPL26, RP5-937E21.8, RPL36AP26, MISP, SNRPD3, RP11-574E24.3, H3P12, RP13-15M17.1, C19orf33, DCUN1D5, AURKAIP1, RP11-343C2.9

Transcription factor: HOXB7 (homeobox B7)
